regulation of ventricular cardiac muscle cell membrane depolarization
Bos taurus, Gene Ontology annotations

Any process that modulates the establishment or extent of a membrane potential in the depolarizing direction away from the resting potential in a ventricular cardiomyocyte.

Identifier: GO:0060373
Synonyms: regulation of ventricular cardiomyocyte membrane depolarization
Parent terms: is a regulation of membrane depolarization
Aspect: biological process
Evidence codes: IEA electronic annotation

Genes annotated directly: involved in, IEA (4):
- CAV3 (caveolin 3)
- SCN3B (sodium voltage-gated channel beta subunit 3)
- SCN5A (sodium voltage-gated channel alpha subunit 5)
- SMAD7 (SMAD family member 7)
